GO term: endoplasmic reticulum
Organism: Homo sapiens
Source: Gene Ontology annotations (part 1 of 2)
Aspect: cellular component
Further genes annotated only to more specific terms: 933
Evidence codes: EXP inferred from experiment; HDA high-throughput direct assay; IBA biological aspect of ancestor; IC inferred by curator; IDA direct assay; IEA electronic annotation; IGI genetic interaction; IMP mutant phenotype; IPI physical interaction; ISS sequence or structural similarity; NAS non-traceable author statement; TAS traceable author statement
The irregular network of unit membranes, visible only by electron microscopy, that occurs in the cytoplasm of many eukaryotic cells. The membranes form a complex meshwork of tubular channels, which are often expanded into slitlike cavities called cisternae. The ER takes two forms, rough (or granular), with ribosomes adhering to the outer surface, and smooth (with no ribosomes attached).
Identifier: GO:0005783
Synonyms: ER
Parent terms: is a intracellular membrane-bounded organelle; part of cytoplasm; part of endomembrane system
Child terms with annotated genes: endoplasmic reticulum lumen (339); smooth endoplasmic reticulum (29); rough endoplasmic reticulum (63); sarcoplasmic reticulum (77); endoplasmic reticulum quality control compartment (25); endoplasmic reticulum exit site (33); perinuclear endoplasmic reticulum (24); endoplasmic reticulum subcompartment (1299); endoplasmic reticulum protein-containing complex (135)

Genes annotated directly (680):
- MPIG6B: located in, EXP PMID:11544253; IEA
- ACSL4: is active in, IBA | located in, IDA PMID:24269233
- UGT1A7: is active in, IBA | located in, IDA PMID:17179145; IDA PMID:18556656; NAS PMID:20610558; IEA
- SGPP2: located in, IDA PMID:12411432
- STX16: colocalizes with, IDA PMID:9587053
- ZDHHC19: is active in, IBA | located in, IDA PMID:16647879
- HSPA1B: located in, TAS PMID:16130169
- IKBIP: located in, IDA; IDA PMID:15389287
- AVPR2: located in, TAS PMID:10880054
- CSH1: located in, IDA PMID:6930851
- BFAR (bifunctional apoptosis regulator): located in, IDA PMID:21068390
- APEX1: located in, TAS PMID:12524539; NAS PMID:16818237; IEA
- TMED1: is active in, IBA | located in, IDA PMID:12237308
- VMP1: is active in, IBA | located in, IDA; IDA PMID:17724469
- PUM3: located in, IDA PMID:10942595
- PTCHD3: located in, IDA PMID:21439084
- RCN3: is active in, IBA | located in, IDA; IDA PMID:16433634; IEA
- CANX: located in, IDA; IDA PMID:14966132; IDA PMID:18458083; IDA PMID:21190736; 7 more
- GDPD3: located in, IMP PMID:27637550; IEA
- ARMC10: located in, IDA PMID:12839973
- RNFT1: is active in, IBA | located in, IDA PMID:27485036
- PCYT1B: located in, IDA PMID:10480912; IEA
- SAR1B: located in, NAS PMID:36594468
- SERAC1: located in, IDA PMID:22683713; IEA
- FAF2: is active in, IDA PMID:34739333; IBA | located in, IDA; IDA PMID:23297223; IEA
- RHBDF1: located in, IDA PMID:26109405
- AIFM3: located in, IDA PMID:15764604
- DLG1: located in, IDA (part of smooth muscle cell) PMID:21615688
- TAB1: is active in, IDA PMID:37832545
- TFG: located in, EXP PMID:27813252; IEA
- PDIA3: is active in, IBA | located in, IDA; TAS PMID:16130169; IDA PMID:23826168; IEA
- AGR2: is active in, IDA PMID:31040128; IBA | located in, IDA; IMP PMID:22184114; ISS; IEA
- HMGCLL1: is active in, IBA | located in, IDA PMID:22847177
- GPR37: located in, IDA PMID:17059562
- PSEN1: located in, IDA PMID:15274632; EXP PMID:25394380; IDA PMID:9246482; IEA
- PARK7 (Parkinsonism associated deglycase): located in, IDA PMID:31536960; IEA
- SLC37A4 (solute carrier family 37 member 4): located in, NAS PMID:212064
- BRSK2: located in, IDA (existence overlaps response to endoplasmic reticulum stress) PMID:23907667; IEA
- CALCRL: located in, IDA PMID:10882736
- TAB3: is active in, IDA PMID:15327770
- MESD: is active in, IEA | located in, IDA; EXP PMID:15014448; EXP PMID:17488095; IMP PMID:31564437; 1 more
- HLA-C: located in, IDA PMID:20946353
- VHL: is active in, IDA PMID:34290272 | located in, NAS PMID:12169691; IEA
- PPIB: located in, IDA; TAS PMID:2000394; IDA PMID:20089953
- HACD2: located in, IDA PMID:15024066; IDA PMID:18554506
- ORMDL2: located in, IDA; IDA PMID:12093374
- SRP72: located in, IDA PMID:22541560; EXP PMID:28369529; IEA
- ELOVL1: located in, IDA; IDA PMID:20937905; IEA
- ATP2A2: located in, IDA PMID:16081076; IDA PMID:30188326; IEA
- PLOD2: is active in, IBA | located in, TAS PMID:9054364
- ATF6: located in, IDA; IDA PMID:11256944; IDA PMID:16236796
- SOAT1: located in, IDA; IDA PMID:10623671
- SORL1: located in, IDA PMID:17855360; IDA PMID:21385844
- ORMDL3: located in, IDA; IDA PMID:12093374
- LRP5: located in, EXP PMID:25920554; IEA
- REEP1: located in, IDA PMID:20200447; IEA
- MTMR6: located in, EXP PMID:19038970; IEA
- CRELD2: located in, EXP PMID:16238698; IEA
- RNF13: located in, IDA PMID:23378536
- TMEM100: located in, IDA PMID:22783020; IEA
- PACS2: located in, IDA PMID:15692563; IEA
- TMEM203 (transmembrane protein 203): is active in, IBA | located in, IDA PMID:25996873
- UBQLN1: located in, IDA PMID:12095988; IDA PMID:19822669; IEA
- SEL1L: located in, IDA PMID:26471130
- CYB5R4: is active in, IBA | located in, IDA PMID:15131110; IEA
- NTSR1: located in, TAS PMID:9763490
- VMA22: is active in, IBA | located in, IDA PMID:28296633; IEA
- GRN: located in, IDA PMID:26370502; IDA PMID:28073925; IEA
- SMPD4: located in, IDA PMID:16517606; IDA PMID:18505924; IDA PMID:31495489
- PLIN1: located in, EXP PMID:23399566; IEA
- DHRS1: located in, IDA; EXP PMID:30031147; IEA
- ARSA: located in, EXP PMID:9342345; IEA
- MON2: located in, NAS PMID:31324769
- CAMLG: located in, IDA PMID:12919676; IDA PMID:23041287
- MR1: located in, IDA PMID:21190736
- ELOVL6: located in, IDA PMID:20937905; IEA
- SEC61B: located in, IDA; IDA PMID:18555783; IDA PMID:31006538; IEA
- LYPLA1: located in, IDA PMID:19439193; IEA
- NPLOC4: located in, ISS; IEA; ISS PMID:11574150
- UGT1A6: is active in, IBA | located in, IDA PMID:17179145; NAS PMID:20610558; IEA
- YTHDC2: located in, IDA PMID:21559518
- PDCL2: is active in, IEA | located in, ISS; IEA
- CALR: is active in, IDA PMID:35948544 | located in, IDA; TAS PMID:16130169; IDA PMID:23011799; IDA PMID:23395171; 2 more
- TOR1B: located in, IDA PMID:15147511; IEA
- ATP7A: located in, EXP PMID:9467005; IDA PMID:9467005; IEA
- ARSI: located in, EXP PMID:19262745; IEA
- UGT1A8 (UDP glucuronosyltransferase family 1 member A8): is active in, IBA | located in, IDA PMID:17179145; NAS PMID:20610558; IEA
- RPL36: located in, IDA PMID:33479206; IEA
- SEC31B: located in, NAS PMID:36594468
- SDR16C5: colocalizes with, IDA PMID:16691198
- RRBP1: located in, IDA; NAS PMID:9628588
- ZW10: located in, IDA; IDA PMID:15029241
- EIF2AK3: is active in, IDA PMID:9930704 | located in, IC PMID:11907036; TAS PMID:12086964; ISS
- SDF2L1: located in, IDA PMID:28597544; IEA
- PGRMC1: is active in, IBA | located in, TAS (part of brain) PMID:25390692
- FURIN: located in, IGI with HJV PMID:17938254
- KCNQ1: colocalizes with, IPI with KCNQ5 PMID:24855057 | located in, IDA; IDA PMID:21228319; IDA PMID:24855057; IEA
- ATP8A1: located in, EXP PMID:20947505; IDA PMID:21914794; IEA
- SERPINA2: located in, IDA PMID:23826168; IEA
- DNAJB11: is active in, IBA | located in, IDA; TAS PMID:16130169; IDA PMID:20335166
- RCN2: is active in, IBA | located in, IDA; TAS PMID:8034671
- USP20 (ubiquitin specific peptidase 20): located in, EXP PMID:12865408; EXP PMID:33792613; IEA
- ACSL1: is active in, IBA | located in, IDA PMID:24269233
- HSPA1A: located in, TAS PMID:16130169
- ZNRF4: is active in, IDA PMID:28656966
- CERKL: located in, IDA PMID:19158957; IEA
- FOS: located in, IEA | part of, IEA
- UBAC2: located in, IDA PMID:23297223
- TREX1: located in, NAS PMID:16818237; IEA
- DBI: located in, IDA PMID:17953517; EXP PMID:21698759; IEA
- PRCD: located in, IDA PMID:24992209; IEA
- SLC30A1: is active in, IBA | located in, IDA PMID:18158319
- ECPAS: located in, IDA PMID:15496406; IEA
- TRPM1 (transient receptor potential cation channel subfamily M member 1): located in, IDA PMID:30027108
- LACC1: located in, IDA PMID:31875558; IEA
- PDE9A: located in, EXP PMID:17090334; IEA
- GLYATL2 (glycine-N-acyltransferase like 2): located in, IDA PMID:20305126; IEA
- ATP11C (ATPase phospholipid transporting 11C (ATP11C blood group)): is active in, IBA | located in, IDA PMID:21914794
- EBP: is active in, IBA | located in, IDA; IDA PMID:10406945
- LMAN1: located in, IDA; IDA PMID:19401338
- SEC22C: located in, TAS PMID:9501016
- LDAH: located in, IDA PMID:28578400; IEA
- GOLT1A: is active in, IBA | located in, IDA PMID:10406798
- CEMIP (cell migration inducing hyaluronidase 1): located in, IDA; IDA PMID:23990668; IEA
- STX8 (syntaxin 8): located in, TAS PMID:9852078
- PEX16: located in, IDA PMID:19479899; IDA PMID:21768384
- DNM1L: located in, IDA (part of foreskin fibroblast) PMID:9472031
- HLA-F: located in, IDA (part of B cell) PMID:10605026
- BCL2L10 (BCL2 like 10): located in, IDA PMID:22498477; EXP PMID:27995898; IEA
- AGPAT1: is active in, IBA | located in, IDA; IDA PMID:21873652; IDA PMID:9461603; TAS PMID:9461603
- SSR2: located in, TAS PMID:7789174; IEA
- GGT2P: located in, IDA PMID:23682772; IEA
- MARCHF5: located in, IDA PMID:14722266
- CLU: located in, EXP PMID:16113678; EXP PMID:22689054; IEA
- HTRA2: located in, EXP PMID:10644717; NAS PMID:10995577; IEA
- AHSA1: located in, EXP PMID:11554768; IEA
- NDFIP2: is active in, IBA | located in, IDA PMID:12796489
- TECR: is active in, IBA | located in, IDA; IDA PMID:24220030
- SLC35A2: part of, IDA PMID:21918738
- PCK1: is active in, IEA | located in, IDA PMID:32322062; IEA
- UVRAG: located in, IEA | part of, IDA PMID:24056303
- STBD1: located in, IDA PMID:24837458; IDA PMID:9794794
- PLOD3: is active in, IBA | located in, IDA PMID:10934207; TAS PMID:9724729; IEA
- TRPM4: located in, IDA PMID:19945433; IEA
- SPINK5 (serine peptidase inhibitor Kazal type 5): located in, IDA PMID:15680911
- MTDH: located in, IDA; IDA PMID:14980505; IDA PMID:15927426; IEA
- YKT6 (YKT6 vesicular SNARE protein): located in, IDA PMID:9211930
- MRAP: is active in, IBA | located in, IDA; IDA PMID:19329486
- GPR85: located in, IDA PMID:25780553; IEA
- LINC01547: located in, HDA PMID:16780588
- ERO1A: is active in, IEA | located in, IDA PMID:10671517; TAS PMID:10671517; IDA PMID:29858230; IEA
- SGMS1 (sphingomyelin synthase 1): located in, TAS PMID:14976195
- SEC24D: located in, NAS PMID:36594468
- TMCC2: located in, IDA PMID:21593558
- GLUD1: located in, IDA PMID:19448744; IEA
- PKMYT1 (protein kinase, membrane associated tyrosine/threonine 1): located in, TAS PMID:9001210
- MBOAT7: located in, IDA PMID:30959108
- NPHS2: located in, EXP PMID:23648087; IEA
- EXT1: located in, IDA PMID:10679296; IDA PMID:9620772
- SIRT6: is active in, IDA PMID:23552949 | located in, IEA
- MTMR9: located in, EXP PMID:19038970; IEA
- HSD17B3: is active in, IBA; IEA | located in, IDA PMID:26545797; IEA
- ATP11A: is active in, IBA | located in, IDA PMID:21914794
- FKBP2: is active in, IBA | located in, TAS PMID:1713687
- CREB3L2: located in, IDA PMID:17178827
- RNF186: is active in, IDA PMID:23896122
- UGT1A4: is active in, IBA | located in, IDA PMID:17179145; NAS PMID:20610558
- C19orf12: located in, EXP PMID:22508347; IDA PMID:23857908; IDA PMID:26136767; IEA
- LPIN1: is active in, IDA PMID:29765047
- SIGMAR1: is active in, IBA | located in, IDA PMID:10406945
- SEC24C: located in, NAS PMID:36594468
- SLC27A4: located in, IDA (part of endothelial cell) PMID:32521232; ISS (part of fibroblast; part of adipocyte); ISS (part of muscle cell); IEA
- TM7SF2: located in, IDA; TAS PMID:9878250
- WFS1: located in, IDA PMID:23035048; IEA; ISS
- TAPBP: is active in, IC PMID:17947644
- ZDHHC14: is active in, IBA | located in, IDA PMID:16647879
- CYP2D6: located in, TAS PMID:19438707
- DERL2: located in, IDA; IDA PMID:15215855; IEA
- CTSW: located in, EXP PMID:11490002; IEA
- ERAP2: located in, IDA PMID:15908954
- CLDN8: located in, HDA PMID:16780588
- GPER1: located in, IDA PMID:15705806; IDA PMID:21540189
- TMCC3: located in, IDA PMID:27697108
- DPM3: located in, IDA PMID:10835346
- SSR1: is active in, IBA | located in, IDA; TAS PMID:8050590; IEA
- ENTPD5: located in, ISS; IEA | part of, ISS; IEA
- ELOVL3: located in, IDA PMID:20937905; IEA
- UGT2B28: located in, IDA PMID:11300766
- ASPH: is active in, IBA | located in, IDA; TAS PMID:10974562; TAS PMID:11007777
- TMBIM6 (transmembrane BAX inhibitor motif containing 6): located in, TAS PMID:10087504; IDA PMID:19328063; IDA PMID:21068390
- DSE (dermatan sulfate epimerase): located in, IDA PMID:10679095
- ACSL6: is active in, IBA | located in, IDA PMID:24269233
- ATP11B: is active in, IBA | located in, IDA PMID:21914794; IEA
- TMED3: is active in, IBA | located in, IDA PMID:12237308
- ACSBG1: located in, IDA PMID:24269233; IEA
- MLC1: is active in, IBA | located in, IDA PMID:15367490; IDA PMID:22328087; IEA
- TAPBPL (TAP binding protein like): located in, IDA PMID:23401559
- TUNAR: located in, IDA PMID:34513312; ISS
- LPCAT1: is active in, IBA | located in, IDA; IDA PMID:21498505; ISS; IEA
- DHCR24: located in, IDA PMID:11007892
- POMT1: is active in, IBA | located in, TAS PMID:10366449
- BDKRB1: located in, TAS PMID:9930991
- PYCARD: located in, EXP PMID:21124315; IEA
- VAPA (VAMP associated protein A): located in, IDA; HDA PMID:16791210; IDA PMID:18713837; IDA PMID:19289470; 1 more
- SRP68: located in, TAS PMID:10618370; EXP PMID:28369529; IEA
- HYOU1: located in, NAS PMID:10837345; IDA PMID:18094145; NAS PMID:9020069; IEA
- STIM1: is active in, IBA | located in, IDA; IDA PMID:27185316
- VEGFA (vascular endothelial growth factor A): located in, EXP PMID:11731620; IEA
- TMC8: located in, IDA PMID:12426567; IDA PMID:18158319
- ATG4B: located in, EXP PMID:29165041; IEA
- SLC35B4: located in, IDA PMID:29867058 | part of, IDA PMID:21918738
- PXDN: located in, IDA PMID:19590037; IDA PMID:25708780; IEA
- IFNGR2: located in, HDA PMID:16780588
- ABI1: located in, TAS PMID:9593709
- MOSPD2: located in, IDA; IDA PMID:29858488
- CLN3: located in, IDA PMID:10191111
- VCP: located in, IDA PMID:15215856; IDA PMID:24089527; IEA
- PNLDC1: is active in, IBA | located in, IDA PMID:27515512; IEA
- GDI1: is active in, IDA PMID:35343654
- DNAJC10 (DnaJ heat shock protein family (Hsp40) member C10): located in, IDA PMID:12411443; IEA
- JAGN1: located in, IDA PMID:25129144
- CNIH4: located in, IDA; IDA PMID:24405750; IEA
- ZFYVE1: located in, IDA; EXP PMID:11024279; IDA PMID:11739631; EXP PMID:22178386; 3 more
- NPC1: located in, IDA PMID:12554680
- TMC6: located in, IDA PMID:12426567; IDA PMID:18158319
- UBXN1: located in, IDA PMID:21135095
- ZDHHC2: is active in, IBA | located in, IDA PMID:16647879
- KIFAP3: located in, TAS PMID:8900189; IEA
- UGT1A9 (UDP glucuronosyltransferase family 1 member A9): is active in, IBA | located in, IDA PMID:17179145; NAS PMID:20610558; IEA
- UBE2G2 (ubiquitin conjugating enzyme E2 G2): is active in, IBA | located in, IDA PMID:23223569; IEA
- B3GALT5: located in, HDA PMID:16780588
- CDC50A: is active in, IBA | located in, IDA PMID:21914794
- CREB3L3: located in, IDA PMID:16236796; IDA PMID:16469704
- SNX10: located in, IDA PMID:22174188; IEA
- MTOR: is active in, IDA PMID:21867682
- HMOX1: is active in, IBA | located in, IDA PMID:19556236; IDA PMID:22503972; TAS PMID:3345742; ISS
- SET: located in, IDA PMID:11555662; IDA PMID:12524539; NAS PMID:16818237; IEA
- TMEM33: is active in, IBA | located in, IDA PMID:25612671; IEA
- WASHC5: located in, EXP PMID:20833645; IEA
- ERAP1: located in, NAS PMID:12748171; IDA PMID:15908954
- KDSR: located in, IDA PMID:15364918
- HMGB2 (high mobility group box 2): located in, NAS PMID:16818237
- B3GALNT2: located in, IDA PMID:23453667; IEA
- KSR1: is active in, IBA | located in, IDA PMID:22572157
- RETREG1: located in, IDA; IDA PMID:35239449; IEA
- TMEM131L: located in, EXP PMID:23690469; IEA
- SREBF2: located in, IDA; IDA PMID:12202038; IDA PMID:12941800
- P4HB: is active in, IDA PMID:32149426; IBA | located in, IDA; IDA PMID:12095988; IDA PMID:23152784; IDA PMID:23475612; 3 more
- PRSS50 (serine protease 50): is active in, IBA | located in, IDA PMID:17283160; IEA
- TMEM258 (transmembrane protein 258): located in, IDA PMID:26472760; IDA PMID:27974209; IEA
- BNIP3: is active in, IBA | located in, NAS PMID:22505714
- DUOXA1: located in, IDA PMID:19339556
- METTL9: is active in, IDA PMID:33563959; IDA PMID:34562450; IBA | located in, IEA
- CKAP4: located in, IDA; IDA PMID:19401338; IEA
- BNIP1: is active in, IBA | located in, IDA; IDA PMID:15272311
- LOXL2: located in, IDA PMID:28332555; IEA
- NPTX1: located in, EXP PMID:34788392; IEA
- PROC: located in, EXP PMID:22531345; IDA PMID:25748729; IEA
- MAGEA3: located in, IDA PMID:12097332
- ZFYVE27: located in, IDA PMID:19289470
- UGT1A3: is active in, IBA | located in, IDA PMID:17179145; NAS PMID:20610558
- STC2: located in, IDA PMID:22503972; IEA
- APBB2: located in, IDA PMID:14527950; IEA
- EEF1D: colocalizes with, IDA (part of foreskin fibroblast) PMID:8743958
- SERP1: is active in, IBA | located in, TAS PMID:10601334; IEA
- KLHL14: is active in, IBA | located in, IDA PMID:19535332
- BECN1: located in, IDA PMID:23878393
- STT3B: located in, IDA; EXP PMID:12887896; IEA
- FICD: is active in, IBA | located in, IMP PMID:36136088
- ZDHHC1: is active in, IBA | located in, IDA PMID:16647879
- HACD1: located in, IDA PMID:18554506
- CLN5: located in, IDA PMID:12134079
- SULF1: located in, IDA PMID:18687675; IEA; ISS
- VAPB: is active in, IEA | located in, IDA; IDA PMID:15372378; IDA PMID:16891305; IDA PMID:18713837
- SCAP: located in, NAS PMID:11726962
- ANK3: located in, TAS PMID:8666667
- CREB3L4: located in, IDA PMID:16236796; IEA
- ZDHHC11: is active in, IBA | located in, IDA PMID:16647879
- KCNIP3: located in, EXP PMID:11278424; EXP PMID:18957440; IEA
- AGPAT2: is active in, IBA | located in, IDA PMID:21873652; ISS; IEA
- B2M: is active in, IC PMID:36104323
- SHH (sonic hedgehog signaling molecule): located in, IDA PMID:18534984
- XBP1: located in, IDA PMID:23529610; IEA
- PIGZ: located in, IDA PMID:15208306
- PORCN: is active in, IBA | located in, ISS
- DUOXA2: located in, IDA PMID:16651268; IDA PMID:19339556
- PARP16: located in, IMP PMID:23103912
- SLC27A1: located in, ISS (part of fibroblast; part of adipocyte); IEA
- PGRMC2: is active in, IBA | located in, IDA PMID:27754849; IEA
- LGI1: located in, EXP PMID:17067999; IEA
- ERP29: is active in, IBA | located in, IDA PMID:9738895; IEA
- FKBP10: is active in, IBA | located in, IDA PMID:28774593; IEA
- RAP1GDS1: located in, IDA PMID:24349085; IEA
- POFUT4: is active in, IDA PMID:39775168
- ATP1A3: located in, IDA PMID:15260953
- SEC24B: located in, NAS PMID:36594468
- SELENOK: located in, IDA PMID:16962588; IDA PMID:25368151
- ACO1: located in, IDA PMID:16144863
- NPC2 (NPC intracellular cholesterol transporter 2): located in, EXP PMID:19723497; IEA
- MOGAT2: located in, IDA PMID:14966132
- ABCA8: located in, IDA PMID:28882873
- ZDHHC9: is active in, IBA | located in, IDA; IDA PMID:16000296; IDA PMID:16647879
- CHODL: located in, EXP PMID:12621022; IEA
- PRKCSH: located in, IDA PMID:19801576; IEA
- DGAT2: located in, IDA PMID:14521909; IEA
- RINT1: located in, IDA PMID:15029241
- PSMF1: located in, IDA PMID:18495667; IEA
- EXTL3: located in, IDA PMID:10639137
- CIDEB: is active in, ISS; IEA
- SYVN1: is active in, IDA PMID:37795761 | located in, IDA; IDA PMID:12459480; IDA PMID:14593114; IDA PMID:17059562; 1 more
- HHAT: is active in, IBA | located in, IDA PMID:18534984
- BCL2: located in, IDA PMID:8402648; IEA
- SERPINH1: is active in, IBA | located in, IDA; TAS PMID:1309665; NAS PMID:7656593; TAS PMID:7656593; 1 more
- LARS1: located in, IDA PMID:22424946
- FAM20C: located in, EXP PMID:32149426; IEA
- SLC10A7: located in, IDA PMID:17628207
- PLEKHF2: located in, EXP PMID:18288467; IEA
- CES1P1 (carboxylesterase 1 pseudogene 1): is active in, IBA | located in, TAS PMID:10452915
- LSG1: located in, IDA; IDA PMID:16209721; IEA
- CERS1: is active in, IBA | located in, IDA PMID:17699106; IDA PMID:19800881; IDA PMID:24782409; IEA
- GET3: located in, EXP PMID:17382883; EXP PMID:21444755; EXP PMID:31461301; IEA
- FGFR4: located in, IDA PMID:20683963; IEA
- ACER1: is active in, IBA | located in, IDA PMID:17713573; IEA
- AMBRA1: located in, EXP PMID:20921139; IEA
- HLA-B: located in, IDA PMID:20946353
- RNF103: is active in, IBA | located in, IDA PMID:18675248
- TBC1D20: located in, IDA PMID:22491470
- RAET1G: located in, EXP PMID:19223974; EXP PMID:20304922; IEA
- DISP3: located in, ISS PMID:19179482
- EEF1G: colocalizes with, IDA (part of foreskin fibroblast) PMID:8743958
- CREB3L1: located in, IDA PMID:16236796
- CIB1: located in, IMP PMID:10366599
- SRP54 (signal recognition particle 54): located in, EXP PMID:29914977; IEA
- PTGS2: located in, IDA PMID:24089527
- HTT: located in, IDA PMID:17704510
- ULBP1: located in, EXP PMID:12782710; IEA
- C18orf32: located in, IDA PMID:29275994; EXP PMID:35107634; IEA
- FKTN: located in, IDA PMID:18808525
- APH1A: located in, IDA PMID:15274632
- MAL: located in, IDA PMID:8132541
- CAV1: located in, IDA PMID:11294831; IEA
- AHCY: located in, EXP PMID:28647132; IEA
- AHCYL1: located in, EXP PMID:27995898; EXP PMID:28647132; IEA
- MAP2K1: located in, IDA PMID:22572157
- ATP2A3: located in, IDA PMID:8809064; IEA
- ALOX5AP: is active in, IBA | located in, IDA PMID:19233132
- STX18: is active in, IBA | located in, IDA; IDA PMID:10788491
- TMPRSS3 (transmembrane serine protease 3): located in, HDA PMID:16780588; IEA
- ADPGK: is active in, IBA | part of, IDA PMID:23168256
- HADHB: located in, IDA PMID:21527675; IEA
- MOGS: located in, IDA; TAS PMID:7635146
- MMP27: located in, IDA PMID:24548619; IEA
- GNAZ (G protein subunit alpha z): located in, TAS PMID:2117645
- MARCHF2: located in, IDA; IDA PMID:14722266
- TLR9: is active in, IDA (part of dendritic cell) PMID:14716310 | located in, ISS; IEA
- AMFR: is active in, IBA | located in, IDA; IDA PMID:22728137
- PINK1 (PTEN induced kinase 1): located in, IDA PMID:31536960; IEA
- TMX4: is active in, IDA PMID:22045338
- ABCA4: located in, IDA; IDA PMID:24097981; IEA
- STOM (stomatin): located in, IDA PMID:25262680
- GIGYF2: located in, IDA PMID:20696395
- LCLAT1: is active in, IBA | located in, IDA; IDA PMID:16620771; IDA PMID:19075029; IEA
- EXTL2: located in, IDA PMID:10639137
- STAU1: located in, IDA PMID:23907398
- PDIA2: is active in, IBA | located in, TAS PMID:8561901
- VMA12 (vacuolar ATPase assembly factor VMA12): located in, IDA PMID:28296633
- CAV3: located in, IDA PMID:22792322
- EMC2: located in, IDA PMID:10942595
- PXDNL: located in, EXP PMID:24253521; IEA
- SQSTM1: located in, EXP PMID:22178386; IEA
- CCDC88A: located in, IDA PMID:15882442
- TMEM129: is active in, IBA | located in, IDA PMID:24807418
- DNAJB12: located in, IDA; IDA PMID:27916661
- ELOVL7: located in, IDA PMID:20937905; IEA
- YWHAE: is active in, IDA PMID:35343654
- VASH1 (vasohibin 1): located in, IDA PMID:15467828
- CGRRF1: located in, IDA PMID:27485036; IEA
- SUMF2 (sulfatase modifying factor 2): is active in, IBA | located in, IDA PMID:18266766
- TIMM50: is active in, IDA PMID:32848200
- PTGIS: located in, IDA PMID:21035466
- HYAL2: located in, NAS PMID:16191204
- PPP1CA: is active in, IDA PMID:26742780
- AGMO: located in, IDA PMID:20643956
- BAX: located in, IDA PMID:16424160; IEA
- BOK: located in, IDA PMID:16302269; IEA
- CASP12: located in, IDA PMID:10638761
- ACAT1: is active in, IDA PMID:32944968
- HTN1: is active in, IMP PMID:32225006; IDA PMID:34233061 | located in, IDA PMID:32225006
- DUOX1: located in, IDA PMID:19339556
- NCK1: located in, IDA PMID:16835242; IEA
- MAP2K2 (mitogen-activated protein kinase kinase 2): located in, IDA (part of smooth muscle cell) PMID:21615688
- PDZD2: located in, IEA; ISS PMID:12671685
- SAR1A: located in, IDA; NAS PMID:36594468
- BET1: part of, IDA PMID:34779586
- INSIG2: is active in, IBA | located in, IDA PMID:32322062
- DPM1: located in, IDA PMID:9724629; IEA
- CST7: is active in, IBA | located in, IDA PMID:15212960; IDA PMID:18256700; IEA
- CRABP2: located in, IEA | part of, IEA
- VRK2: located in, IDA; IDA PMID:22572157; IEA
- MSRB3: located in, IDA PMID:14699060; IEA
- TECRL: is active in, IBA | located in, IDA PMID:27861123; IEA
- PRKCA: located in, IDA PMID:18556656
- ERO1B: located in, TAS PMID:10818100; IEA
- KDR (kinase insert domain receptor): located in, IDA PMID:23529610; IEA
- PIGG: located in, IDA PMID:15632136
- ATP8B1: located in, EXP PMID:17948906; EXP PMID:20947505; EXP PMID:20961850; IDA PMID:21914794; 1 more
- CLEC18A: located in, TAS PMID:26170455; IEA
- H6PD: is active in, IBA; IEA | located in, IEA
- REEP6 (receptor accessory protein 6): located in, IDA; IDA PMID:27889058
- SIL1: is active in, IBA | located in, NAS PMID:11101517; IDA PMID:12356756; IEA
- NBEAL2: located in, IDA PMID:21765412; IEA
- HSPA5: located in, IMP PMID:11943137; TAS PMID:16130169; IDA PMID:16223484; IEA
- POFUT3: is active in, IDA PMID:39775168
- SEC62: located in, TAS PMID:9020021
- CST3: located in, TAS PMID:28904096
- BCAP31: located in, IDA; IDA PMID:18555783; IDA PMID:19401338; IDA PMID:21183955; 2 more
- MINAR2: located in, IDA PMID:32954300
- CPT1C: located in, IDA PMID:30135643; ISS; IEA
- UFL1: is active in, IDA PMID:37795761 | located in, IDA; IDA PMID:20018847; IDA PMID:20531390
- TRAM1: located in, TAS PMID:1315422; IDA PMID:18555783
- PRKN: is active in, IBA | located in, IDA PMID:12150907; EXP PMID:19501131; IEA
- LRRTM1: located in, IDA PMID:17667961
- MTTP: is active in, IBA | located in, IDA; IDA PMID:16478722; IDA PMID:22236406; IDA PMID:23475612; 2 more
- ICMT: is active in, IBA | located in, IDA PMID:9614111; IEA
- HLA-A (major histocompatibility complex, class I, A): located in, IDA PMID:20946353; IDA PMID:8805302
- MAGT1: located in, IDA PMID:25135935; IEA
- DNAJB9: located in, IDA; IDA PMID:21231916; IEA
- TRPV4: located in, EXP PMID:16293632; IEA
- MSMO1: located in, TAS PMID:8663358
- RNF139: located in, IDA PMID:12032852
- SPTSSA: located in, IDA PMID:23510452
- NME1: located in, NAS PMID:16818237
- UGGT1: is active in, IBA | located in, IDA PMID:10694380
- CAPN2: located in, IDA PMID:14559243
- ANO7: located in, IDA PMID:22075693; IEA
- NOX4: located in, IDA PMID:21343298
- JMJD8: located in, IDA PMID:29133832
- SLC22A5: located in, EXP PMID:17509700; IDA PMID:17509700; IEA
- KRTCAP2: located in, EXP PMID:21768116; IEA
- SOAT2: located in, IDA PMID:15451793
- ABCC12: located in, IDA PMID:17472575
- PDCD6: located in, IDA PMID:17196169
- PKD2: located in, IDA; IDA PMID:10760273; IDA PMID:15123714; IDA PMID:15692563; 4 more
- BNIP3L: is active in, IBA | located in, IDA PMID:10381623; IEA
- SRD5A3: is active in, IBA | located in, IDA PMID:20637498
- PSENEN: located in, IDA PMID:15274632
- PCYT1A: is active in, IBA | located in, IDA PMID:10480912
- PSMG1: is active in, IBA | located in, IDA PMID:15590417; IEA
- TMED2: is active in, IBA | located in, IDA PMID:12237308; IDA PMID:30540941
- ITGA8: located in, IDA PMID:24439109
- SLC39A7: located in, IDA; IDA PMID:14525538; IDA PMID:30718914
- CERT1: located in, EXP PMID:16895911; IEA
- PLPP2: located in, IDA PMID:16467304
- RSAD2: is active in, IBA | located in, IDA; IDA PMID:11752458; EXP PMID:16982913; IDA PMID:21527675; 2 more | part of, IEA
- ELOVL2: located in, IDA PMID:20937905; IEA
- LPCAT4: is active in, IBA | located in, IDA PMID:18458083
- AMBP: located in, EXP PMID:22096585; IEA
- STEEP1: is active in, IDA PMID:37832545
- TMT1A: located in, IDA PMID:19773358; IEA
- CLN6: located in, IDA; IDA PMID:15265688; IDA PMID:19941651; IEA
- PDCL3: located in, IDA PMID:26059764; IEA
- VPREB3: located in, NAS PMID:10702669
- TGDS (TDP-glucose 4,6-dehydratase): is active in, IDA PMID:40836090 | located in, EXP PMID:25480037; IEA
- PIGH: located in, TAS PMID:8900170
- CHERP: located in, EXP PMID:10794731; EXP PMID:12656674; EXP PMID:8010949; IEA
- HMGB1: located in, IDA PMID:35239449; IEA
- CLEC18C: located in, TAS PMID:26170455; IEA
- AGA: located in, IDA PMID:8776587
- CASP4: located in, IDA PMID:15123740
- ITPKB: located in, IDA PMID:12747803; IEA
- USP17L2: located in, EXP PMID:19188362; IEA
- ULBP2: located in, EXP PMID:12782710; IEA
- ITPR3: located in, IEA; ISS
- KCNIP4: located in, EXP PMID:23576435; IEA
- SAYSD1 (SAYSVFN motif domain containing 1): is active in, IDA PMID:36848233; IBA; IEA
- CYP19A1: is active in, IBA; IEA | located in, IDA
- HSD3B2: located in, IDA; NAS PMID:1944309; IMP PMID:25322271
